Organism: Danio rerio
Source: Alliance of Genome Resources disease annotations
Evidence codes: IEA electronic annotation

Associated genes (1):
- fgf17 (fibroblast growth factor 17): implicated via orthology, IEA based on FGF17 (Hsa)

Disease: hypogonadotropic hypogonadism 20 with or without anosmia
A hypogonadotropic hypogonadism that has material basis in heterozygous mutation in the FGF17 gene on chromosome 8p21, sometimes in association with mutations in other genes.
Identifier: DOID:0090082
Synonyms: FGF17-related disorder; HH20
Parent terms: is a autosomal dominant disease; is a hypogonadotropic hypogonadism; is a Olfaction Disorders
